# ZNF519 (zinc finger protein 519)

Organism: Homo sapiens
Source: ChEA3 tissue library, adipose
Content: genes co-expressed with the factor in samples of this tissue

Co-expressed genes (300):
CCDC125, UNC80, AL023806.1, SLC35E3, ATXN3, OLA1P3, C12orf76, FRK, ANKRD36BP2, CTD-2311M21.2, HELB, IYD, PGM5P2, FAM47E, CYB5R5, HYKK, FAM228B, ODF2L, RNFT2, FSIP2, NOS1, NPAP1, ABHD12B, CFAP92, POU2AF1,
WDPCP, ZKSCAN3, ATP9B, RPAP2, ZNF665, KPNA5, ADGRF1, ZNF670-ZNF695, MIPOL1, MAB21L3, CA5A, FAM241A, STK33, OPHN1, ZNF793, ZNF620, RP5-1000K24.2, TMEM212, SULT1B1, MAS1, SLC27A5, SFTPB, INTU, OR7D2, LRRK1,
GPR82, C4orf36, CYSLTR1, NEDD4, MCF2L2, RP11-153M7.3, ZNF554, KYNU, CFAP74, LINC02898, TMEM182, NBPF9, TNFRSF9, RASEF, PARP15, ADAMTSL3, ZNF774, TEX9, ASTN2, SLC44A3-AS1, C4BPB, UTS2B, ZNF556, FAM227A, ZC3H11D,
CYB5R4, ST8SIA5, CATSPERG, RP11-526A4.1, HHLA1, KIAA2012, NCMAP, RP11-231P20.2, CFAP54, SH2D3A, KCNA7, KIF6, REL, OPRD1, RP11-169L17.3, GADL1, CCDC122, ATP10B, CHRNB4, FAR2P1, MTRFR, MROH7, MTCO1P1, SCGB3A2, CCDC30,
ORC4, PDE6A, CALB1, GABRP, ACBD7, WTIP, SFT2D2, CFAP251, FTO, C2CD3, SGSM1, DCDC1, NIBAN3, GABPB2, SPEF2, PACRGL, LRRC57, SLC26A8, NOPCHAP1, KIAA1328, BLOC1S6, AGBL1, TMEM45A, GABRB2, HHLA2,
HAMP, TBC1D8B, DPY19L2P2, SACK1F, LRTOMT, MYT1L, RP11-455G16.1, HRG, CYP3A5, WFDC1, RPS6KA5, ABCC9, REXO1L1P, CFAP97D1, MYLK3, AL356289.1, CRX, MDS2, ZSCAN30, AP005901.1, GSG1, CTB-134H23.3, ZNF713, OR7E94P, ANKLE1,
SKINT1L, MRPS17P1, UPB1, RP11-10O17.1, EPB41L4A, SLC6A20, C2orf81, TCF23, RP11-624J6.2, MAST1, CCDC150, AKR1B15, GLB1L3, HTN3, SHISA9, RP11-566K19.12, ALOX12P2, RILPL2, TBC1D32, FUT3, PLEKHD1, ZC3H12D, CYP4F8, C13orf42, SVOP,
KCNJ6, TTC34, STMND1, ZNF470, TSPAN10, SLC28A2, BCL2L14, PCDH11Y, CYP2B6, ZNF716, PCSK5, MORC4, SPINK9, ITIH6, TMEM116, ZNF675, AGBL4, HERC2P8, LPAL2, LIN28A, HERC2P5, HTN1, SPC25, CASP14, RP11-153I24.5,
PTGES3L, IDO2, CATSPER2, FIRRM, CMSS1, L2HGDH, ASB3, HYPK, ZNF347, RP11-240B13.2, HTRA4, HYDIN, HMGB1P39, SLCO1A2, PATE4, ZFP42, MOBP, CEACAM22P, MUC17, RIMS2, FGF13, PCDH11X, P2RX5-TAX1BP3, ZNF431, AC110926.4,
RP1L1, ACKR2, EFHC1, HAP1, GFI1B, SLC19A4P, ADAM3A, AL354828.1, SPIRE2, C5AR2, SLC13A5, RHBG, XKR9, PEX26, AC008072.1, DENND2C, RP5-1063M23.3, CDC20B, SLC9A4, NADSYN1, IGHVII-30-43, USP8, SRRM1P3, GOLGA6L1, RBM28,
RP11-124L9.2, MYOM3, TCEANC2, VPS13B, PCDHA9, OR4A14P, ZNF585B, NSRP1, IZUMO2, GOSR1, SULT2A1, GYG2P1, GALR1, ALG11, STRC, EYS, KIR3DX1, PPP5D1P, FUT2, PTCHD1, INO80C, ZNF445, ARHGEF9, AC009299.4, ANXA13,
ADGRD2, GNRHR2, ZNF660, PDE4C, UGT3A1, CDKL5, CHST9, POU5F1, GRM6, SCN2B, SPTLC3, DAND5, KLRD1, AC156455.2, ABI2, BCL2L15, MTND5P35, GOLGA6L7, GABRB3, CNKSR3, AC012513.4, AC092933.4, ZNF365, CYP8B1, SLC5A5
